Compound: M3A6S
Species: Homo sapiens
Database: Probes & Drugs

Targets (4):
- OPRM1 (opioid receptor mu 1): biochemical pActivity 9.1
- OPRD1 (opioid receptor delta 1): biochemical pActivity 6.81
- OPRK1 (opioid receptor kappa 1): biochemical pActivity 5.93
- OPRL1 (opioid related nociceptin receptor 1): biochemical pActivity 8.26
